Compound: OXOLINIC ACID
Species: Homo sapiens
Database: Probes & Drugs

Targets (9):
- IMPA1 (inositol monophosphatase 1): biochemical pActivity 5.1
- ALDH1A1 (aldehyde dehydrogenase 1 family member A1): biochemical pActivity 4.75
- APEX1 (apurinic/apyrimidinic endodeoxyribonuclease 1): biochemical pActivity 4.4
- HSD17B10 (hydroxysteroid 17-beta dehydrogenase 10): biochemical pActivity 4.6
- TDP1 (tyrosyl-DNA phosphodiesterase 1): biochemical pActivity 5.7
- KDM4E (lysine demethylase 4E): biochemical pActivity 4.6
- CHRM1 (cholinergic receptor muscarinic 1): biochemical pActivity 7.75
- HPGD (15-hydroxyprostaglandin dehydrogenase): biochemical pActivity 4.7
- CYP1A2 (cytochrome P450 family 1 subfamily A member 2): biochemical pActivity 5.45
